cell-substrate adhesion
Saccharomyces cerevisiae S288C, Gene Ontology annotations

The attachment of a cell to the underlying substrate via adhesion molecules.

Identifier: GO:0031589
Parent terms: is a cell adhesion
Child terms with annotated genes: cell adhesion involved in biofilm formation (4)
Aspect: biological process
Evidence codes: IMP mutant phenotype

Genes annotated directly (2):
- FLO9 (flocculin FLO9): involved in, IMP PMID:19087208
- FLO5 (flocculin FLO5): involved in, IMP PMID:19087208

Further genes annotated to more specific terms (4):
- FLO11 (Flo11p)
- SDS3 (Sds3p)
- NRG2 (Nrg2p)
- NRG1 (transcriptional regulator NRG1)
